Organism: Candida parapsilosis CDC317
Source: Gene Ontology annotations
Aspect: molecular function
Evidence codes: IEA electronic annotation

Genes annotated directly (1):
- CPAR2_703270 (phosphatidylinositol-3-/phosphoinositide 5-phosphatase): enables, IEA

GO term: inositol-2,4,5-triphosphate 5-phosphatase activity
Catalysis of the reaction: 1D-myo-inositol 2,4,5-trisphosphate + H2O = 1D-myo-inositol 2,4-bisphosphate + phosphate.
Identifier: GO:1990640
Parent terms: is a inositol trisphosphate phosphatase activity
